# PEPCID

Organism: Homo sapiens
Source: DSigDB
Evidence: ChEMBL activity

Targets (1):
- KDM4A (lysine demethylase 4A): Potency 22387.2 nM
